Organism: Homo sapiens
Source: Enrichr library Cancer Cell Line Encyclopedia
Set type: genes highly expressed in a cancer cell line relative to other lines
Resource: https://portals.broadinstitute.org/ccle/home

Genes (48):
- ADGRF1 (adhesion G protein-coupled receptor F1)
- ANKRD31 (ankyrin repeat domain 31)
- AQP5 (aquaporin 5)
- B3GALT5 (beta-1,3-galactosyltransferase 5)
- B3GALT5-AS1 (B3GALT5 antisense RNA 1)
- CARD18 (caspase recruitment domain family member 18)
- CCRL2 (C-C motif chemokine receptor like 2)
- CDC42EP2 (CDC42 effector protein 2)
- CXCL5 (C-X-C motif chemokine ligand 5)
- DHRS9 (dehydrogenase/reductase 9)
- EPHX3 (epoxide hydrolase 3)
- ESAM (endothelial cell adhesion molecule)
- FLJ23867
- GALR2 (galanin receptor 2)
- GCOM1 (GCOM1, MYZAP-POLR2M combined locus)
- GSDMC (gasdermin C)
- HS3ST1 (heparan sulfate-glucosamine 3-sulfotransferase 1)
- IFNE (interferon epsilon)
- IGLV3-25 (immunoglobulin lambda variable 3-25)
- IL33R (interleukin 33 receptor)
- INSL6 (insulin like 6)
- LETM2 (leucine zipper and EF-hand containing transmembrane protein 2)
- LMOD3 (leiomodin 3)
- LOC100131825
- LOC100506068
- LOC100506797
- LY6S-AS1 (LY6S antisense RNA 1)
- MRGPRX1 (MAS related GPR family member X1)
- MYH7 (myosin heavy chain 7)
- PAEP (progestagen associated endometrial protein)
- PHACTR3 (phosphatase and actin regulator 3)
- PP12613 (uncharacterized LOC100192379)
- PPP1R2C (PPP1R2 family member C)
- PRSS1 (serine protease 1)
- PRSS3 (serine protease 3)
- PRSS3P2 (PRSS3 pseudogene 2)
- PYCR3 (pyrroline-5-carboxylate reductase 3)
- RTEL1 (regulator of telomere elongation helicase 1)
- SLC37A2 (solute carrier family 37 member 2)
- SNX6 (sorting nexin 6)
- SPATA6L (spermatogenesis associated 6 like)
- SPNS2 (SPNS lysolipid transporter 2, sphingosine-1-phosphate)
- SPRR1B (small proline rich protein 1B)
- SPTLC2 (serine palmitoyltransferase long chain base subunit 2)
- TGM4 (transglutaminase 4)
- TMEM51-AS1 (TMEM51 antisense RNA 1)
- VILL (villin like)
- ZDHHC3 (zDHHC palmitoyltransferase 3)

Gene list: PANC0813 PANCREAS
